Organism: Homo sapiens
Source: miEAA, miRTarBase mature

microRNAs (1):
hsa-miR-335-5p

microRNA set: WHRN
